while
Homo sapiens, Harmonizome dataset GeneRIF Biological Term Annotations

Set type: biological term
Association: gene-biological term associations from literature-supported statements describing functions of genes
Measurement: association by literature curation

Genes (1654):
A2M AAK1 ABCA1 ABCA3 ABCA4 ABCA7 ABCB1 ABCC2 ABCG2 ABL1 ACAN ACAT1 ACE ACHE ACKR1 ACKR2 ACO1 ACP3 ACTA2 ACVR2B ADA ADAM10 ADAM12 ADAM17 ADAMTS13
ADAMTS5 ADAR ADCY5 ADCY8 ADGRG1 ADIPOQ ADIPOR1 ADIPOR2 ADRA2B ADRB1 ADRB2 ADRB3 ADSS2 AFF2 AFP AGER AGO2 AGR2 AGT AGTR1 AGTR2 AHCY AHI1 AHNAK AHR
AHSG AICDA AIP AJAP1 AKAP13 AKR1B10 AKR1C3 AKT1 ALAD ALB ALDH2 ALDH3A1 ALDH7A1 ALK ALOX12 ALOX15 ALOX5 ALPL ALPP AMACR AMBP AMD1 AMH AMY1A ANGPT1
ANGPT2 ANGPTL3 ANKK1 ANOS1 ANXA2 APC APCS APEX1 APLN APLNR APOA1 APOA4 APOA5 APOB APOBEC1 APOBEC3A APOBEC3B APOBEC3H APOC1 APOC3 APOE APP APTX AQP1 AQP2
AQP3 AQP4 AR ARF4 ARFGEF1 ARID3B ARL11 ARMS2 ARRB2 ARX AS3MT ASPM ATG7 ATM ATMIN ATP1A1 ATP1B1 ATP7A ATP7B ATR ATRX ATXN3 ATXN7 AURKC AVPR2
B2M BACE1 BAD BAG3 BAK1 BANF1 BANK1 BARX1 BAX BAZ1B BCAR1 BCL2 BCL2A1 BCL2L1 BCL2L10 BCL2L11 BCL6 BDKRB2 BDNF BECN1 BEST1 BGLAP BHLHE41 BID BIRC2
BIRC5 BLM BMI1 BMP2 BMP4 BMPER BPI BPIFA1 BRAF BRAP BRCA1 BRCA2 BRD4 BRF1 BSG BST1 BST2 BTNL2 BYSL C2 C3 C4A C4B C4BPA C5AR1
C5AR2 CA9 CACNA1C CACNA1H CACYBP CADM1 CALCA CALCRL CALM1 CALML3 CALR CAMK2B CAMK4 CAMKK2 CANX CAPN2 CARM1 CASP10 CASP3 CASP6 CASP7 CASP8 CASP9 CASQ2 CAT
CAV1 CBFA2T3 CBL CBLB CBX1 CBX3 CBX5 CCK CCL2 CCL20 CCL24 CCL3 CCL5 CCN1 CCN3 CCNA2 CCNB1 CCND1 CCNE1 CCNT1 CCR10 CCR2 CCR3 CCR5 CCR7
CD14 CD151 CD177 CD19 CD1B CD200 CD209 CD226 CD24 CD247 CD27 CD274 CD28 CD34 CD36 CD38 CD3D CD3E CD3G CD4 CD40LG CD44 CD46 CD47 CD5
CD70 CD80 CD81 CD83 CD86 CD8A CD9 CDC25B CDC34 CDC73 CDH1 CDH2 CDH3 CDK1 CDK18 CDK2 CDK4 CDK5 CDK6 CDK9 CDKAL1 CDKN1A CDKN1B CDKN1C CDKN2A
CDX2 CEACAM1 CEACAM3 CEACAM6 CEACAM8 CEBPA CEBPB CER1 CES2 CETP CFB CFH CFHR2 CFL1 CFLAR CFTR CGB3 CHAT CHCHD4 CHEK1 CHFR CHGA CHGB CHM CHMP5
CHRM3 CHRNA1 CHRNA3 CHRNA5 CHRNA7 CHRNB3 CHRNB4 CHRNG CHUK CIDEA CIITA CLCNKA CLCNKB CLEC1B CLIC1 CLK1 CLK2 CLN5 CLN6 CLOCK CLSPN CLU CMTM5 CNR1 CNR2
CNTNAP2 COL10A1 COL1A1 COL4A3 COL4A4 COL6A1 COMT COP1 COQ2 CORO1C COX4I1 COX6A1 COX6B1 COX6C COX7A1 COXFA4L3 CP CPLX1 CR2 CRB1 CREB1 CREBBP CREM CRH CRHR1
CRK CRP CRYAA CRYAB CRYGD CSF2 CSNK2A1 CST6 CTLA4 CTNNB1 CTSB CTSK CTSL CTSS CUL7 CX3CL1 CX3CR1 CXCL10 CXCL11 CXCL12 CXCL8 CXCL9 CXCR3 CXCR4 CXCR5
CYBA CYBB CYLD CYP17A1 CYP19A1 CYP1A1 CYP1A2 CYP1B1 CYP2A6 CYP2C19 CYP2C8 CYP2C9 CYP2D6 CYP2E1 CYP2J2 CYP3A4 CYP3A5 CYP46A1 DAB2 DAPK1 DAXX DBH DCAF8 DCBLD2 DCC
DCDC2 DCLRE1B DCX DDB2 DDIT4 DDX20 DDX39B DEFB1 DEFB103A DEFB103B DEFB4A DEK DGKH DHDH DHX9 DICER1 DISC1 DKK1 DLK1 DLL4 DMD DMTN DNASE1 DNMT1 DNMT3A
DNMT3B DOCK1 DPPA2 DPYD DPYSL3 DRD2 DRD4 DROSHA DSG2 DSG3 DSPP DTL DUOX1 DUOX2 DUX4L1 DYNLL1 DYSF E2F1 ECRG4 EDARADD EDN1 EDNRA EDNRB EFHC1 EFNA1
EFNA3 EGF EGFR EIF2AK2 EIF2B1 EIF2B2 EIF2B5 EIF3A EIF3E EIF4E EIF4ENIF1 EIF4G1 EIF4G2 ELAVL1 ELK1 ELMO1 ELN EME1 ENG ENO2 EP300 EPAS1 EPHA1 EPHA2 EPHB3
EPHX2 EPO EPOR ERAP1 ERBB2 ERBB3 ERBB4 ERCC1 ERCC2 ERCC3 ERP29 ESR1 ESR2 ETS1 EXO1 EZH2 EZR F10 F11 F13A1 F13B F2 F2RL2 F3 F5
F7 F8 F9 FAAH FAAP24 FABP1 FABP3 FABP4 FABP5 FABP7 FADD FAM32A FANCD2 FAS FASLG FBL FBLIM1 FCAR FCER2 FCGR1A FCGR3A FCGR3B FCGRT FEN1 FERMT3
FFAR1 FFAR2 FFAR3 FGA FGB FGF1 FGF10 FGF19 FGF2 FGF20 FGF21 FGF23 FGFR1 FGFR2 FGFR3 FGFR4 FGG FHIT FKBP1A FKBP6 FLNA FLT1 FLT3 FLT4 FMR1
FN1 FOS FOSL1 FOXA1 FOXG1 FOXM1 FOXO1 FOXO4 FOXP1 FOXP3 FPR2 FSHR FST FSTL3 FTL FTO FURIN FXN G6PC2 G6PD GAB2 GABARAP GABARAPL1 GABRA1 GABRG3
GAD2 GALNT10 GAST GATA2 GATA3 GATA4 GATA5 GBA1 GCG GCK GCKR GDF15 GDNF GEN1 GFAP GGCX GGT1 GH1 GHR GHRL GHSR GIPC1 GIPC3 GJA1 GJA8
GJB2 GJB6 GKN1 GLA GLB1 GLI1 GLP1R GLRA1 GLRX GLS GLUD1 GLUD2 GNA12 GNAO1 GNAS GNB1 GNB3 GNRHR GP1BA GP1BB GP5 GP6 GP9 GPER1 GPR143
GPR55 GPS1 GPT GPX1 GPX3 GRAP2 GRB2 GRIN1 GRM5 GRN GSK3B GSPT1 GSR GSS GSTA4 GSTM1 GSTP1 GSTT1 H1-2 H1-4 H2AX H2AZ1 H3-3A HAMP HAS1
HAS2 HAS3 HAX1 HBA1 HBA2 HBB HBEGF HCFC1 HCN4 HCRTR1 HCRTR2 HDAC1 HDAC2 HDAC3 HDAC6 HERC2 HES1 HFE HGF HGS HIF1A HINT1 HIPK2 HLA-A HLA-B
HLA-C HLA-DMA HLA-DMB HLA-DQA1 HLA-DQB1 HLA-DRB1 HLA-DRB4 HLA-G HMGB1 HMOX1 HNF1A HNF1B HNF4A HNMT HNRNPA1 HOTAIR HOXA2 HOXA4 HOXA9 HOXB13 HOXB4 HOXC4 HOXC6 HOXC8 HPD
HPRT1 HRAS HSCB HSD11B1 HSD17B12 HSD17B7 HSD3B1 HSF1 HSPA1A HSPA4 HSPA5 HSPA8 HSPB1 HSPD1 HTATIP2 HTR1A HTR2A HTR2C HTRA1 HTRA2 HTT IAPP ICAM1 ICAM2 ICAM4
ID1 ID2 IDE IDH1 IDH2 IDO1 IDUA IER3 IFI27 IFNA8 IFNB1 IFNG IFNGR1 IGF1 IGF1R IGF2 IGF2R IGFBP1 IGFBP3 IGH IKBKB IKZF1 IKZF3 IL10 IL11
IL12A IL12B IL13 IL13RA1 IL15 IL17A IL18 IL19 IL1A IL1B IL2 IL20 IL23A IL23R IL24 IL25 IL27 IL2RG IL3 IL33 IL33R IL4 IL4R IL6 IL6R
IL6ST IL7 ILK INHA INHBA INHBB INHBC INHBE INPP4B INS INSIG2 INSL3 INSR IRAK1 IREB2 IRF3 IRF5 IRF9 IRS1 ISCU ITGA2 ITGA2B ITGA3 ITGAL ITGAM
ITGAV ITGAX ITGB1 ITGB2 ITGB3 ITGB4 ITGB5 ITM2B JAG1 JAK1 JAK2 JAK3 JUN KAT2B KAT8 KCNE1 KCNE2 KCNH1 KCNH2 KCNJ11 KCNJ18 KCNMA1 KCNQ1 KCNQ5 KCNV2
KCTD5 KDM1A KDM4A KDM5B KDR KEAP1 KIF15 KIR2DL1 KIR2DL2 KIT KITLG KLB KLF5 KLK1 KLK3 KLRB1 KLRK1 KMT2A KMT2E KRAS KRT13 KRT15 KRT16 KRT19 KRT6A
KSR2 LAIR1 LAMC1 LAMP1 LAMP2 LAT LBP LCAT LCT LDLR LEF1 LEP LEPR LETMD1 LGALS1 LGALS13 LGALS3 LGALS3BP LGALS9 LHCGR LIG4 LILRA2 LINGO1 LIPE LIPG
LMNA LMO2 LNPEP LOXL1 LPL LPP LRP1 LRP6 LRRK2 LRRTM1 LTB4R LTBP1 LY96 LYN LYPLA1 MAF MAOA MAOB MAP2K1 MAP2K4 MAP3K11 MAP3K3 MAP3K4 MAP3K7 MAP3K8
MAPK1 MAPK14 MAPK3 MAPK7 MAPK8 MAPKAPK2 MAPKAPK3 MAPT MAS1 MAS1L MASP1 MASP2 MASTL MAX MBL2 MC1R MC3R MC4R MCL1 MCM2 MDM2 MDM4 MECOM MECP2 MEFV
MEG3 MEIS1 MICA MICAL1 MICALL1 MICB MIF MIR10A MIR122 MIR126 MIR128-1 MIR128-2 MIR137 MIR140 MIR142 MIR143 MIR146A MIR148A MIR15A MIR16-1 MIR17 MIR17HG MIR181A1 MIR183 MIR18A
MIR196A1 MIR200B MIR203A MIR205 MIR20A MIR21 MIR210 MIR218-1 MIR222 MIR223 MIR23B MIR25 MIR26A1 MIR27A MIR34B MIR361 MIR499A MIR520C MIR7-1 MIR7-2 MIR7-3 MIR9-1 MIR9-3 MIRLET7A3 MKI67
MLH1 MLLT3 MME MMP1 MMP10 MMP12 MMP13 MMP2 MMP3 MMP7 MMP9 MMS19 MNT MOCS2 MORF4L1 MRAP MRGPRD MRGPRX2 MRPS5 MRTFB MSH2 MSN MSRB2 MST1 MSTN
MTA1 MTCH2 MTDH MTHFR MTNR1B MTOR MTR MTRR MUC1 MUC13 MUC2 MUC4 MUS81 MUTYH MXD3 MYC MYCN MYF5 MYH9 MYL12B MYLK MYLK2 MYO1C MYO5B MYOC
MYOD1 NAA25 NAGLU NAIP NAMPT NANOG NAT2 NCAM1 NCF1 NCK1 NCOA4 NCR2 NDN NDRG2 NECTIN4 NEDD8 NEFL NEGR1 NEU4 NEUROG3 NEWENTRY NFE2L2 NFKB1 NFS1 NFYC
NGF NGFR NHEJ1 NHERF1 NHERF2 NIT1 NKX2-1 NKX6-1 NME2 NMT2 NOD2 NOS1 NOS2 NOS3 NOSTRIN NOTCH1 NOTCH2 NOTCH4 NOX1 NOX4 NPC1 NPC1L1 NPM1 NPPB NPTN
NPY NPY2R NQO1 NR1D1 NR1H3 NR1I3 NR2F2 NR3C1 NR4A1 NR4A2 NR4A3 NRAS NRF1 NRG1 NRL NT5C NT5C3A NTRK1 NTRK2 NTRK3 NTSR1 NUAK2 NUCLEOLIN NUP214 NUP98
OAT OCA2 ODAM ODC1 ODR4 OGDH OGG1 OLIG2 OPN3 OPRD1 OPRM1 OR1G1 OR51E1 OR51E2 ORAI1 ORAI2 ORAI3 OSBPL11 OSBPL8 OXT OXTR P2RX5 P2RX7 P2RY1 P2RY2
PABPN1 PAK1 PAK1IP1 PAK2 PANX1 PAOX PARK16 PARK7 PARP1 PATL1 PAX2 PAX6 PCA3 PCK2 PCNA PCSK5 PCSK9 PDCD1 PDCD10 PDCD5 PDE4D PDGFA PDGFRA PDGFRB PDK3
PDPN PDYN PDZD2 PDZK1 PELP1 PF4 PGF PGK1 PGLYRP1 PGR PGRMC1 PGRMC2 PI3 PICALM PIK3CA PIK3CB PIK3CG PIK3R1 PIM1 PIM2 PIN1 PINK1 PITX2 PITX3 PKP2
PLA2G5 PLA2G6 PLA2G7 PLAC1 PLAT PLAU PLAUR PLCG1 PLEC PLG PLK1 PMCH PMM2 PMP22 PNPLA3 PODXL POLA1 POLB POLG POLR2M POLRMT PON1 PON2 POU1F1 POU5F1
PPARA PPARG PPFIA1 PPIA PPP1R15A PPP1R2C PPP1R3A PPP3CB PRDM1 PRDX2 PRKAB1 PRKACA PRKACB PRKAR1A PRKAR2A PRKAR2B PRKCD PRKCZ PRKDC PRKN PRL PRLR PRMT5 PRNP PROC
PROM1 PROS1 PRSS1 PRTN3 PSEN1 PSEN2 PSMB4 PSMB9 PSMC3 PSORS1C1 PSORS1C2 PSRC1 PTEN PTGER3 PTGS2 PTK2 PTK2B PTMA PTN PTPN6 PTPRE PTPRG PTPRN2 PTX3 PURB
RAB11A RAB3GAP2 RAB8A RAC1 RAC2 RACK1 RAD50 RAD51 RAD51B RAD51C RAD54B RAD9A RAF1 RALA RALB RAMP2 RAP1A RAP1GAP RAPGEF3 RARB RARRES2 RASGRP1 RASSF1 RASSF2 RB1
RBL2 RBM8A RCHY1 RDX RECK REL RELA REN REST RET RETN REV1 RGS19 RHCE RHD RHEB RHEBP1 RHOA RILP RIPK1 RIT1 RLN2 RMRP RNASE3 RNASE7
RNF168 RNF20 ROBO1 ROBO4 ROCK1 ROCK2 RPA1 RPGR RPGRIP1L RPN2 RPS16 RPS19BP1 RPS6KA1 RPS6KA2 RPS6KB1 RPS6KB2 RTCB RUNX1 RUNX1T1 RUNX2 RUNX3 RXFP3 RXFP4 RYR1 RYR3
S100A10 S100A4 S100A6 S100B SAG SALL4 SAT1 SCAMP3 SCARB1 SCARB2 SCGB2A2 SCGN SCN1A SCN5A SCNN1A SCP2 SCT SDC1 SEC62 SELE SELENBP1 SELL SELP SELPLG SEPTIN12
SERPINA1 SERPINA10 SERPINA12 SERPINB2 SERPINB4 SERPINB5 SERPIND1 SERPINE1 SERPINF1 SERTAD1 SET SETD2 SETD7 SFRP1 SFRP4 SFRP5 SFTPA1 SFTPD SGCA SGCB SGK3 SGTA SH2D1A SHBG SHH
SIGLEC1 SIGLEC14 SIRPA SIRT1 SIRT6 SKP2 SLC10A2 SLC11A1 SLC12A1 SLC12A2 SLC12A3 SLC12A4 SLC12A5 SLC12A6 SLC12A7 SLC16A12 SLC16A4 SLC18A1 SLC19A1 SLC1A5 SLC23A1 SLC23A2 SLC25A20 SLC25A31 SLC26A2
SLC2A1 SLC31A1 SLC40A1 SLC44A2 SLC45A3 SLC4A4 SLC6A2 SLC6A4 SLC6A8 SLC7A11 SLC9A1 SLCO1B1 SLCO1B3 SMAD1 SMAD2 SMAD3 SMAD4 SMAD5 SMAD7 SMARCA4 SMARCA5 SMARCB1 SMO SMOX SNAI2
SNCA SNRPN SNX3 SOAT1 SOCS3 SOD1 SOD2 SOX18 SOX2 SOX3 SOX9 SP1 SP3 SP4 SP7 SPG11 SPINK1 SPN SPP1 SPPL3 SPRED1 SPRED2 SQSTM1 SRC SRD5A1
SREBF1 SRPK1 SRSF1 SRSF10 SRSF2 SSTR1 SSTR2 STAT1 STAT3 STAT4 STAT5B STAT6 STIL STIM1 STIM2 STK11 STK24 STMN1 STUB1 STXBP2 STXBP3 STXBP4 SUMO1 SUMO4 SUV39H1
SYK SYNE1 SYT2 TAC1 TACR1 TAL1 TAOK2 TAP2 TAPBP TARBP2 TARDBP TAS1R2 TBCE TBCEL TBP TBXA2R TCF4 TCF7L2 TCOF1 TDG TEK TERT TET1 TET2 TET3
TF TFAM TFAP2C TFF1 TFRC TGFB1 TGFB2 TGFB3 TGFBR2 TGM5 THAP1 THBS1 THPO TIMP1 TIMP2 TIMP3 TLE4 TLR2 TLR3 TLR4 TLR5 TLR7 TLR8 TLR9 TLX1
TMEM18 TMOD1 TMPO TNF TNFAIP3 TNFRSF10A TNFRSF10B TNFRSF11A TNFRSF11B TNFRSF1A TNFRSF1B TNFSF10 TNFSF11 TNFSF13B TNFSF14 TNFSF9 TNK2 TNNC1 TNNT2 TOP1 TOP2A TOPBP1 TOR1A TP53 TP63
TP73 TPD52 TPH1 TPH2 TPI1 TPM2 TPSAB1 TRA TRAF1 TRAF6 TRB TRIM5 TRPA1 TRPC1 TRPC3 TRPC4 TRPM2 TRPM3 TRPV4 TRPV6 TSC1 TSHR TSHZ2 TSHZ3 TSPY1
TSSK6 TTF1 TTR TUBB3 TXN TXN2 TYMP TYMS U2AF1 U2AF2 UBQLN1 UBTF UGT1A1 UGT1A9 UMOD UNC5C UNG UPF2 URI1 USF1 USF2 USP15 UXT VANGL1 VAV1
VCAM1 VCP VDR VEGFA VEGFB VEGFC VGF VHL VIM VIP VIPR1 VIPR2 VKORC1 VPREB1 VSIG1 VTCN1 VTN VWF WASL WDR77 WFIKKN2 WFS1 WNK3 WNK4 WNT1
WNT3A WNT7A WRN WT1 WWP1 WWTR1 XAF1 XIAP XIST XKR3 XKRX XPA XPO1 XRCC1 XRCC3 XRCC4 XRCC5 XRN2 YBX1 YES1 YPEL3 ZAP70 ZBTB32 ZBTB33 ZEB1
ZEB2 ZFP36 ZMPSTE24 ZNF217
